Organism: Homo sapiens
Source: miEAA, miRPathDB KEGG mature

microRNAs (116):
hsa-miR-411-3p hsa-miR-1293 hsa-miR-6756-5p hsa-miR-96-5p hsa-miR-340-5p hsa-miR-138-5p hsa-miR-95-3p hsa-miR-15a-5p hsa-miR-6748-5p hsa-miR-1185-2-3p hsa-miR-27a-3p hsa-miR-1185-1-3p hsa-miR-4766-5p hsa-miR-200c-3p hsa-miR-515-3p hsa-miR-34a-3p hsa-miR-452-5p hsa-miR-591 hsa-miR-206 hsa-miR-16-2-3p hsa-miR-196b-5p hsa-miR-200b-3p hsa-let-7c-5p hsa-let-7f-2-3p hsa-miR-6818-5p
hsa-miR-6770-3p hsa-miR-6766-5p hsa-miR-5572 hsa-miR-299-3p hsa-miR-34a-5p hsa-miR-4483 hsa-miR-210-3p hsa-miR-196a-5p hsa-miR-608 hsa-miR-6745 hsa-miR-98-5p hsa-miR-204-5p hsa-miR-572 hsa-miR-299-5p hsa-miR-379-3p hsa-miR-6730-3p hsa-miR-145-5p hsa-miR-491-5p hsa-miR-181a-5p hsa-miR-205-5p hsa-miR-363-5p hsa-miR-4259 hsa-miR-33b-3p hsa-miR-200c-5p hsa-miR-4507
hsa-miR-124-3p hsa-miR-4467 hsa-miR-760 hsa-miR-199a-3p hsa-miR-6793-5p hsa-miR-339-3p hsa-miR-451a hsa-miR-125b-1-3p hsa-miR-8057 hsa-miR-629-5p hsa-miR-6819-5p hsa-miR-6084 hsa-miR-4734 hsa-miR-503-3p hsa-miR-34c-5p hsa-miR-146a-3p hsa-miR-22-3p hsa-miR-135a-3p hsa-miR-497-5p hsa-miR-29b-3p hsa-miR-494-3p hsa-miR-198 hsa-miR-581 hsa-miR-101-3p hsa-miR-449a
hsa-miR-6822-3p hsa-miR-4531 hsa-miR-21-5p hsa-miR-6759-5p hsa-miR-376c-3p hsa-miR-3940-5p hsa-miR-34b-5p hsa-miR-147a hsa-miR-582-5p hsa-miR-135a-5p hsa-miR-429 hsa-miR-499a-3p hsa-miR-369-5p hsa-miR-133b hsa-miR-448 hsa-miR-203a-3p hsa-miR-223-3p hsa-miR-29a-3p hsa-miR-6737-5p hsa-miR-6812-5p hsa-miR-371a-3p hsa-miR-4715-5p hsa-miR-302a-5p hsa-miR-27b-3p hsa-miR-605-5p
hsa-miR-520g-5p hsa-miR-133a-3p hsa-miR-195-3p hsa-miR-1276 hsa-miR-203a-5p hsa-miR-486-5p hsa-miR-449b-5p hsa-miR-208b-3p hsa-miR-519e-3p hsa-miR-194-5p hsa-miR-371b-3p hsa-miR-378a-3p hsa-miR-1-3p hsa-miR-155-5p hsa-miR-1261 hsa-miR-487b-3p

microRNA set: Transcriptional misregulation in cancer
